GO term: nuclear mRNA surveillance of spliceosomal pre-mRNA splicing
Species: Sus scrofa
Database: Gene Ontology annotations
Description: The set of processes involved in identifying and degrading incorrectly spliced pre-mRNAs within the nucleus.
Identifier: GO:0071030
Synonyms: nuclear mRNA quality control of incorrectly spliced pre-mRNA; nuclear RNA catabolic process of incorrectly spliced pre-mRNA
Parent terms: is a nuclear mRNA surveillance
Aspect: biological process
Evidence codes: IBA biological aspect of ancestor

Genes annotated directly (3):
- A0A8W4FAS7: involved in, IBA
- MAGOH (mago homolog, exon junction complex subunit): involved in, IBA
- MAGOHB (mago homolog B, exon junction complex subunit): involved in, IBA
